glycoside catabolic process
Caenorhabditis elegans, Gene Ontology annotations

The chemical reactions and pathways resulting in the breakdown of glycosides, compounds in which a glycosyl group is substituted into a hydroxyl, thiol or selenol group in another compound.

Identifier: GO:0016139
Synonyms: glycoside breakdown; glycoside catabolism; glycoside degradation; O-glycoside breakdown; O-glycoside catabolic process; O-glycoside catabolism
Parent terms: is a glycoside metabolic process; is a glycosyl compound catabolic process
Aspect: biological process
Evidence codes: IBA biological aspect of ancestor; IMP mutant phenotype

Genes annotated directly (2):
- W03G11.3 (Putative alpha-L-fucosidase): involved in, IBA
- gana-1 (Alpha-galactosidase): involved in, IMP PMID:15676072; IBA
